GO term: 1-phosphatidylinositol-5-kinase activity
Species: Bos taurus
Database: Gene Ontology annotations
Description: Catalysis of the reaction: a 1-phosphatidyl-1D-myo-inositol + ATP = a 1-phosphatidyl-1D-myo-inositol 5-phosphate + ADP + H+.
Identifier: GO:0052810
Synonyms: 1-phosphatidylinositol 5-kinase activity
Parent terms: is a phosphatidylinositol kinase activity
Aspect: molecular function
Evidence codes: IEA electronic annotation

Genes annotated directly (1):
- PIKFYVE (phosphoinositide kinase, FYVE-type zinc finger containing): enables, IEA
